Organism: Canis lupus familiaris
Source: Gene Ontology annotations
Aspect: biological process
Evidence codes: IEA electronic annotation

Genes annotated directly (2):
- APPL1 (adaptor protein, phosphotyrosine interacting with PH domain and leucine zipper 1): involved in, IEA
- APPL2 (adaptor protein, phosphotyrosine interacting with PH domain and leucine zipper 2): involved in, IEA

GO term: positive regulation of macropinocytosis
Any process that activates or increases the frequency, rate or extent of macropinocytosis.
Identifier: GO:1905303
Synonyms: up regulation of macropinocytosis; up-regulation of macropinocytosis; upregulation of macropinocytosis
Parent terms: is a positive regulation of pinocytosis; is a regulation of macropinocytosis
Regulates: positively regulates macropinocytosis
